Organism: Homo sapiens
Source: Harmonizome dataset DisGeNET Gene-Disease Associations
Set type: disease
Association: gene-disease associations curated from genetic association studies
Measurement: genetic association by data aggregation from genome-wide association and other genetic association studies

Genes (9):
- AKR1A1 (aldo-keto reductase family 1 member A1)
- GSTK1 (glutathione S-transferase kappa 1)
- HP (haptoglobin)
- HPGDS (hematopoietic prostaglandin D synthase)
- IL6 (interleukin 6)
- RGN (regucalcin)
- SLCO6A1 (solute carrier organic anion transporter family member 6A1)
- STAT3 (signal transducer and activator of transcription 3)
- TNF (tumor necrosis factor)

Set: Ascorbic Acid Deficiency
Link: https://www.disgenet.org/browser/0/1/0/C0003969
